GO term: inositol monophosphate phosphatase activity
Species: Saccharomyces cerevisiae S288C
Database: Gene Ontology annotations
Description: Catalysis of the reaction: myo-inositol phosphate + H2O = myo-inositol + phosphate.
Identifier: GO:0052834
Parent terms: is a inositol phosphate phosphatase activity
Child terms with annotated genes: inositol monophosphate 1-phosphatase activity (2)
Aspect: molecular function
Evidence codes: IEA electronic annotation

Genes annotated directly (2):
- INM1 (inositol monophosphate 1-phosphatase INM1): enables, IEA
- INM2 (inositol monophosphate 1-phosphatase INM2): enables, IEA
